microRNA set: KLRG1
Species: Homo sapiens
Database: miEAA, miRTarBase mature

microRNAs (1):
- hsa-miR-877-3p
